Priestia megaterium: curated Gene Ontology annotations
Source: UniProt-GOA
Evidence codes: EXP inferred from experiment; IDA direct assay; IPI physical interaction; ISS sequence or structural similarity

glucose 1-dehydrogenase (NAD+) activity (molecular function, GO:0047934)
- gdhIII (Glucose 1-dehydrogenase 3): enables, IDA PMID:22804868
- gdhIV (Glucose 1-dehydrogenase 4): enables, IDA PMID:22804868

identical protein binding (molecular function, GO:0042802)
- gdhIV: enables, IPI with UniProtKB:P39485 PMID:22804868

phosphoenolpyruvate-protein phosphotransferase activity (molecular function, GO:0008965)
- ptsI (Phosphoenolpyruvate-protein phosphotransferase): enables, ISS

uroporphyrin-III C-methyltransferase activity (molecular function, GO:0004851)
- cobA (Uroporphyrinogen-III C-methyltransferase): enables, EXP PMID:1906874
